pseudocleavage defective early emb
Caenorhabditis elegans, WormBase phenotype annotations

Pseudocleavage is atypical in the inviable one-cell embryo.

Identifier: WBPhenotype:0001167
Parent terms: is a early embryonic lethal
Child terms with annotated genes: pseudocleavage absent early emb (18); pseudocleavage exaggerated early emb (14)

Genes whose perturbation gives this phenotype (11):
- cdc-25.1 (M-phase inducer phosphatase cdc-25.1): (RNAi) WBPaper00003402
- chs-1 (Chitin synthase chs-1): (RNAi) WBPaper00028588
- cpg-1 (Chondroitin proteoglycan 1): (RNAi) WBPaper00028588
- cpg-2 (Chondroitin proteoglycan-2): (RNAi) WBPaper00028588
- csg-7: (allele) WBPaper00003469
- emb-34: (allele) WB:WBVar00145389
- K06A5.2 (DUF389 domain membrane protein): (RNAi) WBPaper00003402
- par-3 (PDZ domain-containing protein;Partitioning defective protein 3): (allele) WB:WBVar00144542
- par-5 (14-3-3 domain-containing protein;14-3-3-like protein 1): (RNAi) WBPaper00005079
- saps-1 (Serine/threonine-protein phosphatase 6 regulatory subunit): (RNAi) WBPaper00037806
- sep-1 (Separin homolog sep-1): (RNAi) WBPaper00005095

Further genes annotated to more specific terms (29):
- air-1 (Aurora kinase)
- ani-1 (Anillin-like protein 1)
- cdk-1 (Cyclin-dependent kinase 1)
- cye-1 (G1/S-specific cyclin-E)
- cyk-4 (Rac GTPase-activating protein 1)
- cyp-31A2 (CYtochrome P450 family)
- emb-1 (Anaphase-promoting complex subunit emb-1)
- emb-27 (Cell division cycle protein 16 homolog)
- emb-30 (Abnormal embryogenesis protein 30)
- gna-2 (glucosamine-phosphate N-acetyltransferase)
- hel-1 (Spliceosome RNA helicase DDX39B homolog)
- hmp-2 (Armadillo/beta-catenin-like repeat protein;Beta-catenin-like protein hmp-2)
- ify-1 (Securin-like protein)
- K07C11.11 (ncRNA)
- mbk-2 (Dual specificity tyrosine-phosphorylation-regulated kinase mbk-2)
- mel-28 (Protein mel-28)
- mlc-4 (Myosin regulatory light chain)
- nop-1 (Pseudocleavage protein nop-1)
- phac-1 (Phosphatase and actin regulator 2)
- rga-3 (Rho-GAP domain-containing protein)
- rsa-1 (Serine/threonine-protein phosphatase 2A regulatory subunit rsa-1)
- ruvb-1 (RuvB-like 1)
- spd-2 (Spindle-defective protein 2)
- syf-1 (Pre-mRNA-splicing factor SYF1)
- taf-5 (Transcription initiation factor TFIID subunit 5)
- tbg-1 (Tubulin gamma chain)
- unc-45 (UNC-45/Cro1/She4 central domain-containing protein)
- ZK1127.5 (putative RNA 3'-terminal phosphate cyclase-like protein)
- zyg-11 (Early embryogenesis protein zyg-11)
